Gene list: 786-0
Species: Homo sapiens
Database: Harmonizome dataset COSMIC Cell Line Gene Mutation Profiles
Description: This line was derived from a primary clear cell adenocarcinoma. The karyotype is hypertriploid; Y was present in 60% the cells examined. The cells display both microvilli and desmosomes, and can be grown in soft agar. The cells produce a PTH like peptides that is identical to peptides produced by breast and lung tumors. (Experimental Factor Ontology, EFO_0005707)
Set type: cell line
Association: gene-cell line associations by mutation of gene in cell line
Measurement: gene mutation by data aggregation

Genes (343):
ZMYM6 OSBP2 MARVELD3 PCDH18 CGREF1 PCDHGC4 TARBP1 OBSCN EFNB3 NOTCH3 FER1L6 D2HGDH NBPF10 AIFM3 SEPSECS PCDH12 HLX GRM1 TNFRSF4 COMMD9 IFT74 PARP10 USP9X ACAP3 EXOC6
PCDH7 KCNH6 BBS10 PEX6 FLNC CYP1B1 MUC4 LDHC ZNF398 DMTN ABCB10 ATP6V0C KEL ACSM5 TRIM45 TRPM7 MSH5 FLT1 SS18L1 SHKBP1 SEMA3E RPUSD1 ZNF835 SGSM2 EIF5B
MRGPRD CTSK AKAP9 OR4D5 SULT1C3 SULF2 ZNF208 FCRL5 OR4K2 NAGPA SIK1 PGLYRP4 RIMS2 CPPED1 ZNF483 ABI2 STXBP2 NUMB UNC80 RAPGEF2 ZDHHC20 SMAD2 VPS13A RPS6KA4 SBNO1
SPTLC3 PRKDC TYMS INTS4 RNASEH2A AHNAK2 SPESP1 RALGAPA2 NPC1L1 ZZEF1 AQR BTN2A1 ARHGAP22 KCNV1 PITRM1 KBTBD3 HELZ2 SCAF4 MOGS DENND2D CYP26C1 PLCL1 GOLGA6L2 PPRC1 ATM
S1PR4 IRF2BP2 TTC14 MTO1 CC2D2A UGT2B4 TCHH DST RLF CLCN1 RMI1 FREM1 FSIP2 ABRAXAS2 ITGB1 EEPD1 MAML1 P4HTM SARM1 TP53 GPR20 THSD7A MOV10L1 MS4A18 CNTLN
EPHA2 HGS GCN1 MLH1 SERPINF2 CLASP1 POLR2B RREB1 PLEKHH2 PALM2AKAP2 PDZD2 TENM1 HSF5 NLRP13 VSIG1 UBE2Q1 RASSF9 IFI44L CACNB1 USP40 SPIC SLC14A2 LRRK2 VPS13C FARSB
NCR2 CPA1 CRX KMT2D SH3BP2 RFC2 ZNF254 PARN ATP1A3 NOX1 PINK1 SMTN COPA TNRC6A KCNJ16 CFAP65 RBM20 CNTRL ARPC1A COL8A2 CDH24 SPAG17 BSN MROH2A SIRPB2
VCL DUSP5 PLEC AKAP8 THOP1 PLEKHA4 ADGRF5 CDSN ADORA1 OTOP2 TMF1 SEPTIN9 BRAT1 EPB41L4B TRPV4 MYO3B SEC24C CNTNAP2 AZU1 ADAMTSL3 ZGPAT ZMYM5 MDN1 PDIA2 OR1E2
COL25A1 GPR155 ABCG8 PHF8 HYDIN HCN2 TANK TEX15 DOK7 CROCC KSR1 DISC1 TSPAN12 ZNF644 HTR3A BLOC1S2 HEXIM2 COL5A1 SEL1L2 NLRC4 ACMSD KRTAP13-2 MRPL4 SLC39A11 NPC1
DSCR8 FAT4 PLXNA4 POU4F3 UNC45A PPP6R3 FREM2 ZNF746 TTC3 ITGA11 AMIGO2 ADAMTS20 SLIT2 TH WLS GLDN DISP2 NEBL ZNF354C TAS1R3 GRXCR1 CCDC102B SET COL22A1 ITPR2
HTT IFI44 ATP10D VWF TAF4 ANXA2 CAMK2D CEACAM21 PCDH9 RTTN PBLD B4GALNT2 GFM1 LRIG1 BEST1 FBXO3 VHL KAZN AFF3 CHD5 NUP214 OR8B4 ZNF628 GPR19 NSMF
HAND1 ZNG1B SORL1 FMNL1 CACNA1F PCCB CEP126 LIPH CREB5 SLC12A6 DOCK1 ZNF319 BTN1A1 SYCP1 TAP2 KIFC1 UGGT1 PTEN DHX29 RASAL2 SPNS3 UBR4 VMA12 LRRN4CL ZNF667
CRY2 MMP26 CSMD1 DPPA3 TCEA2 UNKL ANKRD36C ERLIN1 TFDP2 SIPA1L3 KCNH8 SGO2 TAF1B SP4 LRP12 UMOD RASAL1 CPXM1 CATSPERT MIDN RYR2 ANKRD12 APOB RC3H2 FRG2C
SLC4A2 PSIP1 MUC16 EPPK1 CDH5 INHA PDGFRA ICA1 ING3 OR1N2 GPBAR1 MTCL1 MMRN2 ZNF532 OR6C3 COL21A1 COL5A3 EIF2D
